Gene set: Imidazole
Species: Homo sapiens
Database: Harmonizome dataset HMDB Metabolites of Enzymes
Link: http://www.hmdb.ca/metabolites/HMDB01525
Set type: metabolite
Association: protein-metabolite associations by manual literature curation
Measurement: association by literature curation

Genes (7):
- NOS2 (nitric oxide synthase 2)
- CYCS (cytochrome c, somatic)
- MB (myoglobin)
- LTA4H (leukotriene A4 hydrolase)
- PIM1 (Pim-1 proto-oncogene, serine/threonine kinase)
- AK2 (adenylate kinase 2)
- GPHN (gephyrin)
